peritonitis
Homo sapiens, Harmonizome dataset GeneRIF Biological Term Annotations

A gastrointestinal system disease that involves inflammation of the peritoneum resulting from perforation of the gastrointestinal tract, which produces immediate chemical inflammation followed shortly by infection from intestinal organisms. Peritonitis can also result from appendicitis, diverticulitis, strangulating intestinal obstruction, pancreatitis, pelvic inflammatory disease, mesenteric ischemia, intraperitoneal blood, barium, or peritoneo-systemic shunts, drains, and dialysis catheters in the peritoneal cavity. The symptoms include abdominal pain and tenderness, fever, fluid in the abdomen, nausea, vomiting and low urine output. (Human Disease Ontology, DOID_8283)

Set type: biological term
Association: gene-biological term associations from literature-supported statements describing functions of genes
Measurement: association by literature curation

Genes (33):
ADA, CALCA, CCL2, CD40, CRP, CXCL2, CXCL8, ELANE, FAS, FASLG, FCN2, FOXL2, HMGB1, IL17A, IL1B, IL6, IL6R, LCN2, LDHA, LEPQTL1, LEPR, MUC16, NOD2, NOS2, NR5A1,
PTGIR, RIPK2, S100A9, TLR2, TLR4, TNF, TNFSF12, TREM1
